Organism: Arabidopsis thaliana
Source: Gene Ontology annotations
Aspect: biological process
Evidence codes: IBA biological aspect of ancestor; IDA direct assay; IEA electronic annotation; IGI genetic interaction; ISS sequence or structural similarity

Genes annotated directly (13):
- AT1G47485 (carboxy-terminally encoded peptide protein): involved in, IDA PMID:25324386; IBA; IEA
- AT1G59835 (DNA-directed RNA polymerase II subunit RPB1-like protein): involved in, IDA PMID:25324386; IBA; IEA
- AT1G72180 (Leucine-rich receptor-like protein kinase family protein): acts upstream of or within, IGI with XIP1 PMID:25324386 | involved in, IGI with XIP1 PMID:25324386
- AT2G23440 (uncharacterized protein): involved in, IDA PMID:25324386; IBA; IEA
- AT2G23445 (uncharacterized protein): involved in, IDA PMID:25324386; IBA; IEA
- AT2G35612 (copper amine oxidase family protein): involved in, IDA PMID:25324386; IBA
- AT3G50610 (DNA-directed RNA polymerase II subunit RPB1-like protein): involved in, IDA PMID:25324386; IBA; IEA
- AT5G66815 (uncharacterized protein): involved in, IDA PMID:25324386; IBA; IEA
- AT5G66816 (DNA-directed RNA polymerase II subunit RPB1-like protein): involved in, IDA PMID:25324386; IBA; IEA
- CEP10: involved in, ISS; IBA; IEA
- CEP7: involved in, IDA PMID:25324386; IBA; IEA
- CEP8: involved in, IDA PMID:25324386; IBA; IEA
- XIP1 (Leucine-rich repeat transmembrane protein kinase family protein): acts upstream of or within, IGI with AT1G72180 PMID:25324386 | involved in, IGI with AT1G72180 PMID:25324386

Genes annotated directly: involved in, ISS (5):
- AT1G16950 (uncharacterized protein)
- AT1G29290 (B-cell lymphoma 6 protein)
- AT1G31670 (Copper amine oxidase family protein)
- AT1G49800 (uncharacterized protein)
- AT2G40530 (uncharacterized protein)

Further genes annotated to more specific terms (32):
AT1G22540 AT1G22550 AT1G22570 AT1G52190 AT1G72120 AT1G72125 AT1G72130 AT1G72140 AT3G16180 AT3G21670 AT3G45680 AT3G60320 AT4G14358 AT4G24715 AT5G62720 CLC-A CLC-B NAXT1 NRT1.1 NRT1.5 NRT1.6 NRT1.7 NRT1.8 NRT1.9 NRT2.2
NRT2.3 NRT2.4 NRT2.5 NRT2.6 NRT2.7 NRT2:1 WR3

GO term: nitrate import
The directed movement of nitrate into a cell or organelle.
Identifier: GO:1902025
Synonyms: nitrate influx; nitrate uptake
Parent terms: is a inorganic anion transport; is a nitrogen compound transport
Child terms with annotated genes: nitrate transmembrane transport (32)
